Organism: Saccharomyces cerevisiae S288C
Source: Gene Ontology annotations
Aspect: biological process
Evidence codes: IMP mutant phenotype

Genes annotated directly (1):
- SET1 (histone methyltransferase SET1): involved in, IMP PMID:24797370

GO term: positive regulation of synaptonemal complex assembly
Any process that activates or increases the frequency, rate or extent of synaptonemal complex assembly.
Identifier: GO:1905088
Synonyms: positive regulation of synaptonemal complex formation; up regulation of synaptonemal complex assembly; up regulation of synaptonemal complex formation; up-regulation of synaptonemal complex assembly; up-regulation of synaptonemal complex formation; upregulation of synaptonemal complex assembly
Parent terms: is a positive regulation of cellular component biogenesis; is a positive regulation of cell cycle process; is a regulation of synaptonemal complex assembly; is a positive regulation of reproductive process; is a positive regulation of chromosome organization
Regulates: positively regulates synaptonemal complex assembly
